Organism: Mus musculus
Source: Alliance of Genome Resources curated wild-type expression
Aspect: anatomical structure

Genes expressed here (5):
- Eln (elastin): (TS23, RNA in situ) PMID:21267068
- Htra1 (HtrA serine peptidase 1): (TS23, RNA in situ) PMID:21267068
- Itgb1bp2 (integrin beta 1 binding protein 2): (TS23, RNA in situ) PMID:21267068
- Lrrtm1 (leucine rich repeat transmembrane neuronal 1): (TS23, RNA in situ) PMID:21267068
- Olfml2b (olfactomedin-like 2B): (TS23, RNA in situ) PMID:21267068

Structure: knee rest of mesenchyme
Identifier: EMAPA:18435
Parent terms: part of knee mesenchyme
